Organism: Mus musculus
Source: Mouse Genome Informatics, Mammalian Phenotype annotations of single-gene genotypes

Genes whose perturbation gives this phenotype (2):
- Trp53bp2 (transformation related protein 53 binding protein 2): Trp53bp2<tm1Xlu>/Trp53bp2<tm1Xlu> PMID:20619750
- Lmo4 (LIM domain only 4): Lmo4<tm1.1Gng>/Lmo4<tm1.1Gng> PMID:15691703

Further genes annotated to more specific terms (14):
Ambra1, Cfl1, Cnbp, Lemd2, Lep, Mirc20, Nodal, Ovol2, Rad54l2, Scube1, Sec23a, Tcof1, Thoc6, Trim71

Phenotype: abnormal embryonic neuroepithelial cell proliferation
any anomaly in the ability of the cells of the embryonic neuroepithelium to undergo expansion by cell division
Identifier: MP:0012704
Synonyms: abnormal embryonic neural ectoderm proliferation; abnormal embryonic neuroectoderm proliferation; abnormal embryonic neuroepithelium proliferation; abnormal neural tube neuroepithelium proliferation; abnormal neurecto-epithelial cell proliferation
Parent terms: is a abnormal nervous system physiology
Child terms with annotated genes: increased embryonic neuroepithelial cell proliferation (5); decreased embryonic neuroepithelial cell proliferation (10)
